Organism: Mus musculus
Source: Rat Genome Database disease ontology annotations
Evidence codes: IAGP association of genotype and phenotype

Genes annotated directly (1):
- Pdgfrb (platelet derived growth factor receptor, beta polypeptide): IAGP from MouseDO

Disease: severe nonproliferative diabetic retinopathy
Identifier: DOID:8946
Synonyms: high risk non proliferative diabetic retinopathy; severe NPDR
Parent terms: is a background diabetic retinopathy
